Organism: Danio rerio
Source: FishEnrichr library GO Biological Process 2018
Set type: genes annotated to a Gene Ontology biological process

Genes (11):
- disc1 (DISC1 scaffold protein)
- wdr73 (WD repeat domain 73)
- hgfa (hepatocyte growth factor a)
- atxn7 (ataxin 7)
- nrg1 (neuregulin 1)
- met (MET proto-oncogene, receptor tyrosine kinase)
- agtpbp1 (ATP/GTP binding carboxypeptidase 1)
- atg4da (autophagy related 4D, cysteine peptidase a)
- lhx1a (LIM homeobox 1a)
- hgfb (hepatocyte growth factor b)
- klf8 (KLF transcription factor 8)

Gene set: cell differentiation in hindbrain (GO:0021533)
